Organism: Homo sapiens
Source: Rat Genome Database disease ontology annotations
Evidence codes: IAGP association of genotype and phenotype

Genes annotated directly (1):
- GSTM1 (glutathione S-transferase mu 1): susceptibility, IAGP PMID:10616008

Disease: Sjögren-Mikulicz Syndrome
Identifier: DOID:9006592
Synonyms: Sjogren-Mikulicz syndrome
Parent terms: is a parotitis; is a syndrome; is a rheumatoid arthritis
